# chorismate synthase activity

Organism: Aspergillus nidulans FGSC A4
Source: Gene Ontology annotations
Aspect: molecular function
Evidence codes: IBA biological aspect of ancestor; IEA electronic annotation

Catalysis of the reaction: 5-O-(1-carboxyvinyl)-3-phosphoshikimate = chorismate + phosphate.

Genes annotated directly (1):
- ANIA_05731 (bifunctional chorismate synthase/riboflavin reductase): enables, IBA; IEA

Identifier: GO:0004107
Parent terms: is a carbon-oxygen lyase activity, acting on phosphates
